Organism: Homo sapiens
Source: Enrichr library Elsevier Pathway Collection
Set type: genes taking part in a curated pathway
Resource: http://www.transgene.ru/disease-pathways/

Genes (57):
AKT1 BCL10 CARD11 CCR4 CD247 CD3D CD3E CD3G CD4 CD86 CTLA4 FCER1G FOXP3 FYN GNAI1 GRAP2 GRB2 IL10 IL2 IL2RA IL2RB IL2RG IRF4 ITPR1 JAK1
JAK3 LAT LCK MALT1 MAP2K1 MAP2K2 MAP2K7 MAP3K14 MAP3K7 MAP3K8 MAPK1 MAPK14 MAPK3 MAPK9 NFKBIA PDPK1 PLCG1 PRKCQ PTPN6 PTPRC RAF1 SMAD3 SOS1 SRC STAT5A
TGFB1 TGFBR1 TGFBR2 TRA TRAF6 TRB ZAP70

Gene set: Treg-Cell Activation in Diabetes Mellitus
